FAM83B (Homo sapiens): relations recorded in curated interaction databases

FAM83B interacts with AFDN (BioGRID) [PMID 34079125]; AKAP1 (BioGRID) [PMID 34079125]; ANKRA2 (IntAct/BioGRID) [PMID 25752541]; ANLN (BioGRID) [PMID 31586073]; APC (IntAct/BioGRID) [PMID 26496610]; ARC (IntAct/BioGRID) [PMID 28514442, 33961781]; ARF6 (BioGRID) [PMID 34079125, 35844135]; ARL11 (BioGRID) [PMID 35844135]; ARL13B (BioGRID) [PMID 35844135]; ARL14 (BioGRID) [PMID 35844135]; ARL15 (BioGRID) [PMID 35844135]; ARL4C (BioGRID) [PMID 35844135]; ARMC8 (BioGRID) [PMID 33961781]; ATG9A (BioGRID) [PMID 34369648]; B3GAT1 (BioGRID) [PMID 34079125]; BICD2 (BioGRID) [PMID 28718761]; C11orf52 (BioGRID) [PMID 34079125]; C6orf141 (BioGRID) [PMID 33961781]; CALM1 (BioGRID) [PMID 33961781]; CALM2 (BioGRID) [PMID 33961781]; CALM3 (BioGRID) [PMID 33961781]; CAV1 (BioGRID) [PMID 34079125]; CBX1 (IntAct/BioGRID) [PMID 20360068]; CCDC8 (BioGRID) [PMID 24711643]; CDC42 (BioGRID) [PMID 31871319].
FAM83B interacts with CDH1 (BioGRID) [PMID 25468996]; CEP128 (IntAct/BioGRID) [PMID 26638075]; CEP135 (IntAct/BioGRID) [PMID 26638075, 34079125]; CHMP4B (BioGRID) [PMID 31586073]; CLEC11A (IntAct/BioGRID) [PMID 26186194, 28514442, 33961781]; CLTB (IntAct/BioGRID) [PMID 26496610]; CLTC (IntAct/BioGRID) [PMID 26496610]; CSNK1A1 (IntAct/BioGRID) [PMID 23455922, 27684187, 29789297, 32707033, 35271311]; CSNK1A1L (IntAct/BioGRID) [PMID 29789297, 33961781]; CSNK1D (IntAct/BioGRID) [PMID 29789297, 32707033]; CSNK1E (IntAct/BioGRID) [PMID 23455922, 29789297, 32707033]; CUL9 (BioGRID) [PMID 33961781]; CXADR (BioGRID) [PMID 34079125]; DIRAS3 (BioGRID) [PMID 34079125]; DNAJC5 (BioGRID) [PMID 33957083]; DNAJC5B (BioGRID) [PMID 33957083]; DPP4 (BioGRID) [PMID 34709727]; DVL2 (BioGRID) [PMID 36398662]; EBAG9 (BioGRID) [PMID 34079125]; ECT2 (BioGRID) [PMID 31586073]; EPB41L4A (BioGRID) [PMID 34079125]; ERGIC1 (BioGRID) [PMID 34079125]; ESR1 (IntAct/BioGRID) [PMID 31527615]; ESR2 (BioGRID) [PMID 29509190]; FAM83F (BioGRID) [PMID 33961781].
FAM83B interacts with FHIP2A (IntAct) [PMID 34882091]; FLOT1 (BioGRID) [PMID 34079125]; GAK (IntAct/BioGRID) [PMID 26496610]; GFAP (BioGRID) [PMID 34079125]; GJA1 (BioGRID) [PMID 34079125]; GJD3 (BioGRID) [PMID 34079125]; GTSE1 (IntAct/BioGRID) [PMID 26496610]; KCNJ2 (IntAct) [PMID 32541000]; KIF14 (BioGRID) [PMID 31586073]; KIF20A (BioGRID) [PMID 31586073]; KIF23 (BioGRID) [PMID 31586073]; KRAS (BioGRID) [PMID 30639242, 34079125]; KRT18 (BioGRID) [PMID 34079125]; KRT8 (BioGRID) [PMID 34079125]; LAMP1 (BioGRID) [PMID 34079125]; LAMP2 (BioGRID) [PMID 34079125]; LAMP3 (BioGRID) [PMID 34079125]; LAMTOR1 (BioGRID) [PMID 34079125]; LMAN1 (BioGRID) [PMID 34079125]; LYN (BioGRID) [PMID 34079125]; LZTS2 (BioGRID) [PMID 29395067]; MAPRE3 (BioGRID) [PMID 34079125]; MARCKS (BioGRID) [PMID 34079125]; MLH1 (IntAct/BioGRID) [PMID 34591612]; NFE2L2 (IntAct) [PMID 34591642].
FAM83B interacts with NIN (IntAct/BioGRID) [PMID 26638075, 28718761]; NUP155 (BioGRID) [PMID 34079125]; OCIAD1 (BioGRID) [PMID 32877691]; OCLN (BioGRID) [PMID 34079125]; OFD1 (IntAct/BioGRID) [PMID 26496610]; PAK5 (BioGRID) [PMID 33961781]; PANX1 (BioGRID) [PMID 34079125]; PFKFB2 (IntAct/BioGRID) [PMID 26496610]; PIK3CA (IntAct) [PMID 34591642]; PLEKHA4 (BioGRID) [PMID 31091453]; PNMA2 (BioGRID) [PMID 33961781]; POTEB3 (IntAct/BioGRID) [PMID 28514442]; POTEC (BioGRID) [PMID 33961781]; PPP1CC (BioGRID) [PMID 30344098]; PRC1 (BioGRID) [PMID 31586073]; PRKACA (BioGRID) [PMID 33957083]; PRPH (BioGRID) [PMID 34079125]; RAB11A (BioGRID) [PMID 34079125]; RAB2A (BioGRID) [PMID 34079125]; RAB35 (BioGRID) [PMID 34079125]; RAB3B (BioGRID) [PMID 34079125]; RAB4A (BioGRID) [PMID 34079125]; RAB5A (BioGRID) [PMID 34079125]; RAB5C (BioGRID) [PMID 34079125]; RAB7A (BioGRID) [PMID 34432599].
FAM83B interacts with RAB9A (BioGRID) [PMID 34079125]; RAC1 (BioGRID) [PMID 31871319]; RAC2 (BioGRID) [PMID 31871319]; RAC3 (BioGRID) [PMID 31871319]; RDX (BioGRID) [PMID 34079125]; RHOA (BioGRID) [PMID 31871319]; RHOB (BioGRID) [PMID 31871319, 34079125]; RHOC (BioGRID) [PMID 31871319]; RHOD (BioGRID) [PMID 31871319]; RHOF (BioGRID) [PMID 31871319]; RHOG (BioGRID) [PMID 31871319]; RHOH (BioGRID) [PMID 31871319]; RHOJ (BioGRID) [PMID 31871319]; RHOQ (BioGRID) [PMID 31871319]; RHOT2 (BioGRID) [PMID 32877691]; RHOU (BioGRID) [PMID 31871319]; RHOV (BioGRID) [PMID 31871319]; RND1 (BioGRID) [PMID 31871319]; RND2 (BioGRID) [PMID 31871319]; RND3 (BioGRID) [PMID 31871319]; RNF113A (BioGRID) [PMID 35819319]; RNF43 (BioGRID) [PMID 34702444]; RP9 (BioGRID) [PMID 35831314]; SEC16A (IntAct/BioGRID) [PMID 26496610]; SFN (IntAct/BioGRID) [PMID 36931259].
FAM83B interacts with SLMAP (IntAct/BioGRID) [PMID 24255178]; SNX27 (BioGRID) [PMID 34315543]; STX4 (BioGRID) [PMID 34079125]; STX6 (BioGRID) [PMID 34079125]; STX7 (BioGRID) [PMID 34079125]; SYNE3 (BioGRID) [PMID 34079125]; TGOLN2 (IntAct/BioGRID) [PMID 29568061]; TOMM20 (IntAct/BioGRID) [PMID 29568061]; TRIM25 (BioGRID) [PMID 29117863]; VIM (BioGRID) [PMID 34079125]; YWHAB (IntAct/BioGRID) [PMID 24255178, 35271311, 36931259]; YWHAE (IntAct/BioGRID) [PMID 35271311, 36931259]; YWHAG (IntAct/BioGRID) [PMID 28514442, 36931259]; YWHAH (IntAct/BioGRID) [PMID 36931259]; YWHAQ (IntAct/BioGRID) [PMID 36931259]; YWHAZ (IntAct/BioGRID) [PMID 35271311, 36931259]; ZFPL1 (BioGRID) [PMID 34079125].